microRNA set: Psip1
Species: Mus musculus
Database: miEAA, miRTarBase mature

microRNAs (1):
mmu-miR-26a-5p
